Organism: Homo sapiens
Source: Enrichr library Rummagene signatures
Set type: gene sets mined from supplementary tables of open-access papers
Resource: https://rummagene.com/

Labelled up (87):
ARL4C, BTF3, CALM1, CCDC160, CLHC1, DNAJC19, DRC9, FOXB1, FZD3, GPM6B, HMGA1, HNRNPA1, HNRNPA1L2, HNRNPA1L3, IGFBP2, JAM2, LIX1, MAP1B, MAP2, MARCKS, METRN, MMRN1, MRPL49, NACA, NDUFA7,
NPM1, NR1D2, NR2C1, NTRK2, OPRK1, PIDD1, PLP1, POU3F2, PRPSAP1, PTMA, PTPN11, RGS20, RNF207, RPL10A, RPL11, RPL13, RPL13A, RPL14, RPL18A, RPL19, RPL24, RPL27, RPL28, RPL29, RPL34,
RPL36, RPL5, RPL7A, RPLP0, RPLP0P6, RPLP1, RPS11, RPS12, RPS14, RPS15, RPS15A, RPS16, RPS19, RPS21, RPS23, RPS24, RPS3, RPS4X, RPS5, RPS6, RPS7, RPS9, RPSA, RPSA2, SFRP2,
SOX1, SOX2, SOX3, SPHK2, TRAPPC4, TTYH1, UBA52, USP44, VEPH1, VGLL3, VPS52, ZNF703

Gene set: PMC10156167-elife-86206-supp4.xlsx-Focused Screen ALL TBX5ENH-Up-Regulated Genes
Study: PMC10156167
